NSF (Homo sapiens): relations recorded in curated interaction databases

NSF interacts with ACTB (HPRD) [PMID 16049941]; ADRB2 (BioGRID) [PMID 23798571]; AHCY (IntAct) [PMID 28877994]; AKT1 (BioGRID) [PMID 16027165]; AKT3 (IntAct/BioGRID) [PMID 34591612]; APBB1 (HPRD) [PMID 16049941]; APP (IntAct/HPRD) [PMID 16049941]; ARL6IP1 (BioGRID) [PMID 35271311]; ARRB1 (BioGRID/HPRD) [PMID 10196135]; ASPSCR1 (BioGRID) [PMID 25078495]; ATP6V0D1 (BioGRID) [PMID 26344197]; BABAM1 (IntAct/BioGRID) [PMID 19615732]; BAP1 (BioGRID) [PMID 35446349]; BCOR (BioGRID) [PMID 26687479]; BECN1 (IntAct) [PMID 20562859]; BET1 (IntAct/BioGRID) [PMID 29568061, 35271311]; BET1L (BioGRID) [PMID 35271311]; BIRC3 (BioGRID) [PMID 30948266]; BNIP1 (BioGRID) [PMID 35271311]; BRCA1 (BioGRID) [PMID 26831064]; BTN3A2 (BioGRID) [PMID 33961781]; CANX (IntAct/BioGRID) [PMID 29568061]; CARMIL1 (BioGRID) [PMID 35831314]; CCDC8 (BioGRID) [PMID 24711643]; CCDC88A (IntAct/BioGRID) [PMID 26496610].
NSF interacts with CCNF (BioGRID) [PMID 36114006]; CD247 (IntAct) [PMID 24502978]; CD28 (BIND/HPRD) [PMID 11680900]; CDC42 (BioGRID) [PMID 31871319]; CDC5L (IntAct/BioGRID) [PMID 20467437]; CEP126 (IntAct/BioGRID/HPRD) [PMID 16169070]; CFTR (IntAct) [PMID 36012204]; CIT (BioGRID) [PMID 31586073]; CLEC16A (BioGRID) [PMID 36538041]; COPB2 (BioGRID) [PMID 35271311]; COPE (BioGRID) [PMID 35271311]; COQ8A (IntAct/BioGRID) [PMID 32707033]; COX14 (IntAct/BioGRID) [PMID 29568061]; CRYAA (BioGRID) [PMID 33961781]; CRYAB (HPRD) [PMID 16049941]; CRYM (BioGRID) [PMID 33961781]; CSNK1G3 (BioGRID) [PMID 20562859]; CTBP1 (IntAct) [PMID 31041561]; CTTN (IntAct) [PMID 28877994]; CUL3 (IntAct/BioGRID) [PMID 21145461, 35563538]; CUL5 (BioGRID) [PMID 35831314]; CYLD (BioGRID) [PMID 31067453]; DES (BioGRID) [PMID 33961781]; DNAJC15 (BioGRID) [PMID 33957083]; DNM1 (HPRD) [PMID 16049941].
NSF interacts with DPPA4 (BioGRID) [PMID 26687479]; DRD2 (HPRD) [PMID 15858065]; DUSP19 (BioGRID) [PMID 28675297]; DUSP22 (BioGRID) [PMID 28675297]; DUSP6 (BioGRID) [PMID 28675297]; EEA1 (BioGRID) [PMID 10458612]; EGFR (BioGRID) [PMID 24797263]; EGLN3 (BioGRID) [PMID 26972000]; EIF3E (IntAct/BioGRID/HPRD) [PMID 16169070]; EP300 (BioGRID) [PMID 30110629, 33742100]; EPHA8 (IntAct/BioGRID) [PMID 35384245]; ERG28 (IntAct/BioGRID/HPRD) [PMID 16169070]; ESR1 (IntAct/BioGRID) [PMID 20348541, 31527615]; ESR2 (BioGRID) [PMID 29509190]; EXOC5 (IntAct/BioGRID) [PMID 27173435]; FAM174C (BioGRID) [PMID 35271311]; FBXO32 (BioGRID) [PMID 33462405]; FER (IntAct) [PMID 15322554]; FES (IntAct) [PMID 15322554]; FGFR1 (IntAct/BioGRID) [PMID 35384245]; FOXA1 (BioGRID) [PMID 35831314]; FOXA3 (IntAct/BioGRID) [PMID 25609649]; FOXL1 (IntAct/BioGRID) [PMID 25609649]; FOXQ1 (IntAct/BioGRID) [PMID 25609649]; FUNDC2 (IntAct/BioGRID/HPRD) [PMID 16169070].
NSF interacts with GABARAP (HPRD) [PMID 11461150]; GABARAPL2 (HPRD) [PMID 10747018]; GABBR1 (IntAct/HPRD) [PMID 16724110]; GABBR2 (IntAct/HPRD) [PMID 16724110]; GALE (BioGRID) [PMID 33961781]; GFAP (HPRD) [PMID 16049941]; GLB1 (BioGRID) [PMID 35831314]; GNMT (BioGRID) [PMID 33961781]; GNPDA1 (BioGRID) [PMID 33961781]; GOLT1B (BioGRID) [PMID 35271311]; GORASP2 (BioGRID) [PMID 35271311]; GOSR1 (IntAct/BioGRID/HPRD) [PMID 8636227, 20562859, 35271311]; GOSR2 (BioGRID/HPRD) [PMID 9349823, 35271311]; GPA33 (BioGRID) [PMID 33961781]; GRIA2 (IntAct/BioGRID/HPRD) [PMID 9697855, 12130635, 16724110]; GRIA3 (HPRD) [PMID 9697855]; HARS1 (BioGRID) [PMID 35831314]; HDAC2 (BioGRID) [PMID 30737378]; HEXIM1 (BioGRID) [PMID 29845934]; HIF1A (BioGRID) [PMID 27320910]; HNF4A (BIND) [PMID 14988562]; HNRNPAB (BioGRID) [PMID 35831314]; HRAS (BioGRID) [PMID 30442766]; HSP90AA1 (HPRD) [PMID 16049941]; HSPA8 (BioGRID/HPRD) [PMID 16049941, 32687490].
NSF interacts with HTR6 (BioGRID) [PMID 23027611]; IDE (BioGRID) [PMID 35831314]; INSIG1 (BioGRID) [PMID 32322062]; IRF2BPL (BioGRID) [PMID 22939629]; KIF14 (BioGRID) [PMID 31586073]; KPNB1 (IntAct/BioGRID) [PMID 26496610]; KRAS (BioGRID) [PMID 30442766]; LAMP1 (IntAct/BioGRID) [PMID 29568061]; LARP7 (BioGRID) [PMID 29845934]; LGALS9 (BioGRID) [PMID 31995728]; LMBR1L (BioGRID) [PMID 31073040]; LRRK2 (IntAct) [PMID 31046837]; LUC7L2 (IntAct/BioGRID/HPRD) [PMID 16169070]; MAP1B (BioGRID) [PMID 35777956]; MAP3K5 (HPRD) [PMID 16049941]; MAPT (IntAct) [PMID 26269332, 32812023, 35063084]; MBP (HPRD) [PMID 16049941]; MEOX2 (BioGRID) [PMID 32296183]; MOB3C (BioGRID) [PMID 37536630]; MRPL9 (BioGRID) [PMID 26344197]; MYH6 (IntAct/BioGRID) [PMID 26496610]; NANOG (BioGRID) [PMID 26687479]; NAPA (IntAct/BioGRID/HPRD) [PMID 7622514, 8973549, 9349823, 9362506, 9697855, 15322554 and 4 more]; NAPB (HPRD) [PMID 9697855]; NAPG (IntAct/BioGRID/HPRD) [PMID 12554740, 20562859, 28877994, 33961781, 35271311].
NSF interacts with NEFL (HPRD) [PMID 16049941]; NEK6 (IntAct) [PMID 17353931]; NHLRC2 (BioGRID) [PMID 31594818]; NQO2 (BioGRID) [PMID 33961781]; NR2C2 (BioGRID) [PMID 30463901]; NRAS (BioGRID) [PMID 30442766]; NTRK1 (BioGRID) [PMID 25921289]; NTRK3 (IntAct/BioGRID) [PMID 35384245]; NUP50 (BioGRID) [PMID 35831314]; NUPR1 (BioGRID) [PMID 32780723]; OCRL (IntAct) [PMID 25107275]; PCGF1 (BioGRID) [PMID 26687479]; PFAS (BioGRID) [PMID 35831314]; PGAM1 (HPRD) [PMID 16049941]; PGRMC1 (BioGRID) [PMID 35271311]; PHB1 (BioGRID) [PMID 27025967]; PHGDH (IntAct) [PMID 28877994]; PLEKHA4 (BioGRID) [PMID 31091453]; PLEKHA7 (IntAct) [PMID 28877994]; PLGRKT (IntAct) [PMID 29568061]; PMS2 (BioGRID) [PMID 22939629]; POU5F1 (BioGRID) [PMID 26687479]; PPIA (HPRD) [PMID 16049941]; PRKAB1 (IntAct/BioGRID) [PMID 20562859]; PRKN (BioGRID) [PMID 35256949, 35509820].
NSF interacts with PSME2 (BioGRID) [PMID 35831314]; PTPN12 (IntAct) [PMID 19167335]; PTPN9 (IntAct/HPRD) [PMID 15322554]; PTPRB (IntAct) [PMID 19167335]; PTPRC (IntAct) [PMID 19167335]; PTPRG (IntAct) [PMID 19167335]; PTPRJ (IntAct) [PMID 19167335]; PTPRK (IntAct) [PMID 19167335]; PTPRO (IntAct) [PMID 19167335]; PTRH2 (BioGRID) [PMID 29568061]; RAB14 (BioGRID) [PMID 35271311]; RAB1A (BioGRID) [PMID 35271311]; RAB1B (BioGRID) [PMID 35271311]; RAB24 (IntAct/BioGRID) [PMID 20562859]; RAB4B (IntAct/BioGRID) [PMID 26496610]; RAB7A (BioGRID) [PMID 35271311]; RAB9A (IntAct/BioGRID) [PMID 29568061, 34079125]; RAMP3 (BioGRID) [PMID 15613468]; RAP2A (BioGRID) [PMID 26344197]; RBKS (IntAct/BioGRID) [PMID 26186194, 28514442, 33961781]; RBM39 (BioGRID) [PMID 28302793]; REEP6 (BioGRID) [PMID 33961781]; RGS20 (IntAct/BioGRID) [PMID 17353931]; RHOA (BioGRID) [PMID 31871319]; RHOB (BioGRID) [PMID 31871319, 34079125].
NSF interacts with RHOC (BioGRID) [PMID 31871319]; RHOF (BioGRID) [PMID 31871319]; RHOG (BioGRID) [PMID 31871319]; RHOH (BioGRID) [PMID 31871319]; RHOJ (BioGRID) [PMID 31871319]; RHOQ (BioGRID) [PMID 31871319]; RMC1 (IntAct/BioGRID) [PMID 33144569]; RNF2 (BioGRID) [PMID 24457600]; ROR2 (IntAct/BioGRID) [PMID 35384245]; RPLP1 (IntAct/BioGRID/HPRD) [PMID 16169070]; RPN1 (IntAct) [PMID 28877994]; RPRD1B (IntAct) [PMID 28877994]; RPSA (IntAct) [PMID 28877994]; RRBP1 (IntAct) [PMID 28877994]; RSPRY1 (IntAct) [PMID 28877994]; RTN4 (BioGRID) [PMID 35271311]; SAFB (IntAct) [PMID 28877994]; SALL2 (BioGRID) [PMID 33961781]; SAP18 (IntAct/BioGRID) [PMID 17353931]; SCAMP1 (BioGRID) [PMID 35271311]; SCAMP2 (BioGRID) [PMID 35271311]; SCFD1 (IntAct/BioGRID) [PMID 20562859, 26344197, 35271311]; SCLT1 (IntAct/BioGRID) [PMID 26638075]; SDC4 (IntAct) [PMID 28877994]; SEC13 (IntAct) [PMID 28877994].
NSF interacts with SEC22B (BioGRID) [PMID 35271311]; SEC23A (IntAct) [PMID 28877994]; SEC23B (IntAct) [PMID 28877994]; SEC24C (IntAct) [PMID 28877994]; SEC31A (BioGRID) [PMID 26344197, 35831314]; SEH1L (IntAct) [PMID 28877994]; SEMA7A (IntAct) [PMID 28877994]; SENP8 (BioGRID) [PMID 33961781]; SEPHS1 (IntAct) [PMID 28877994]; SEPTIN2 (IntAct) [PMID 28877994]; SEPTIN7 (IntAct) [PMID 28877994]; SERPINH1 (IntAct) [PMID 28877994]; SET (IntAct) [PMID 28877994]; SETD1A (IntAct) [PMID 28877994]; SF1 (IntAct) [PMID 28877994]; SFPQ (IntAct) [PMID 28877994]; SGF29 (IntAct) [PMID 28877994]; SGTA (IntAct) [PMID 28877994]; SH3GL1 (IntAct) [PMID 28877994]; SH3KBP1 (IntAct) [PMID 28877994]; SHKBP1 (IntAct) [PMID 28877994]; SIPA1L3 (IntAct) [PMID 28877994]; SLBP (IntAct) [PMID 28877994]; SLC2A4 (BioGRID) [PMID 16396496]; SMN1 (IntAct) [PMID 28877994].
NSF interacts with SMN2 (IntAct) [PMID 28877994]; SMTN (IntAct) [PMID 28877994]; SNAI1 (BioGRID) [PMID 29331416]; SNAP23 (IntAct/BioGRID) [PMID 20562859]; SNAP25 (IntAct/BioGRID) [PMID 26344197, 30610939]; SNAP29 (IntAct/BioGRID) [PMID 20562859, 26344197]; SNRNP70 (IntAct) [PMID 28877994]; SNW1 (IntAct/BioGRID) [PMID 20467437, 28877994]; SNX9 (IntAct) [PMID 28877994]; SORBS1 (IntAct) [PMID 28877994]; SORBS2 (IntAct) [PMID 28877994]; SOX2 (BioGRID) [PMID 34732716]; SPINT1 (IntAct) [PMID 28877994]; SPTAN1 (IntAct/HPRD) [PMID 16049941, 28877994]; SPTBN1 (IntAct) [PMID 28877994]; SQSTM1 (IntAct) [PMID 28877994]; SRC (IntAct) [PMID 28877994]; SRRM2 (IntAct) [PMID 28877994]; SRRT (IntAct) [PMID 28877994]; SSR1 (IntAct) [PMID 28877994]; STAT1 (BioGRID) [PMID 22939629]; STAU1 (BioGRID) [PMID 23125841, 30948266]; STIP1 (BioGRID) [PMID 33239621]; STMN1 (BioGRID) [PMID 33961781]; STOML2 (IntAct) [PMID 28877994].
NSF interacts with STON2 (IntAct) [PMID 28877994]; STX10 (BioGRID) [PMID 35271311]; STX12 (IntAct/BioGRID) [PMID 20562859, 33961781, 35271311]; STX16 (BioGRID) [PMID 35271311]; STX18 (BioGRID) [PMID 35271311]; STX1A (HPRD) [PMID 7622514, 9697855]; STX2 (BioGRID) [PMID 35271311]; STX3 (BioGRID) [PMID 35271311]; STX4 (BioGRID/HPRD) [PMID 8973549, 34079125]; STX5 (BioGRID) [PMID 20562859, 35271311]; STX6 (IntAct/BioGRID) [PMID 20562859, 33961781, 34079125, 35271311]; STX7 (IntAct/BioGRID) [PMID 20562859, 34079125, 35271311]; STX8 (IntAct/BioGRID/HPRD) [PMID 10683148, 20562859, 35271311]; STXBP1 (HPRD) [PMID 16049941]; SUGT1 (BioGRID) [PMID 35831314]; TBK1 (BioGRID) [PMID 37506885]; TEX101 (IntAct/BioGRID) [PMID 30097533]; TGFB1 (BioGRID) [PMID 27684187]; TGOLN2 (IntAct/BioGRID) [PMID 29568061]; TIPARP (BioGRID) [PMID 35439318]; TOMM20 (IntAct/BioGRID) [PMID 29568061]; TOMM22 (IntAct/BioGRID) [PMID 29568061]; TPK1 (BioGRID) [PMID 33961781]; TRIM67 (BioGRID) [PMID 36215168]; TSN (BioGRID) [PMID 33961781].
NSF interacts with TUBB (HPRD) [PMID 16049941]; UBE2M (BioGRID) [PMID 28581483]; UBQLN2 (BioGRID) [PMID 30442662]; UCHL1 (HPRD) [PMID 16049941]; UNG (HPRD) [PMID 16049941]; USE1 (IntAct) [PMID 19369418]; USO1 (HPRD) [PMID 10903204]; VAMP2 (BioGRID/HPRD) [PMID 8973549, 35271311]; VAMP3 (BioGRID/HPRD) [PMID 8973549, 35271311]; VAMP4 (BioGRID) [PMID 33961781, 35271311]; VAMP5 (IntAct/BioGRID) [PMID 30833792]; VAMP8 (BioGRID) [PMID 35271311]; VAPA (HPRD) [PMID 11511104]; VCP (BioGRID) [PMID 26344197]; VIM (BioGRID) [PMID 34079125]; VIRMA (BioGRID) [PMID 29507755]; VPS4B (BioGRID) [PMID 26344197]; VTI1A (BioGRID) [PMID 35271311]; VTI1B (IntAct/BioGRID) [PMID 20562859, 35271311]; WAPL (BioGRID) [PMID 31010829]; WWOX (BioGRID) [PMID 30619736]; YIPF5 (BioGRID) [PMID 35271311]; YWHAZ (HPRD) [PMID 16049941]; ZRANB1 (BioGRID) [PMID 35944360].